Organism: Homo sapiens
Source: Rat Genome Database disease ontology annotations
Evidence codes: IAGP association of genotype and phenotype

Genes annotated directly (1):
- ZFX (zinc finger protein X-linked): IAGP from ClinVar; IAGP from OMIM; IAGP from ClinVar PMID:25741868

Disease: syndromic X-linked intellectual developmental disorder 37
A developmental disorder showing phenotypic variability and variable severity, caused by hemizygous or heterozygous mutation in the ZFX gene on chromosome Xp22.
Identifier: DOID:9008780
Synonyms: INTELLECTUAL DEVELOPMENTAL DISORDER, X-LINKED, SYNDROMIC 37; Intellectual developmental disorder, X-linked syndromic 37; MRXS37
Parent terms: is a syndromic X-linked intellectual disability
